HSFY2 (heat shock transcription factor Y-linked 2)
Homo sapiens, ChEA3 tissue library, ovary

Content: genes co-expressed with the factor in samples of this tissue

Co-expressed genes (300):
LILRA1, AC108059.4, ZNF215, RPL23AP80, RP11-262M14.2, RP11-609L23.2, AC002075.4, OR4A11P, CTA-326K9.1, RP11-679I18.4, SETP7, AC007064.22, RP11-158D2.1, FDPSP4, RPLP2P1, RPS7P12, RP11-419M24.1, SFR1P1, UBE2L4, CICP2, CDCA4P1, RP11-646E18.3, MIX23P5, TAF9BP2, RP11-336N8.2,
RP1-308E4.1, RPL12P21, AC002310.10, RPS27P29, RP11-252I14.1, CD8B2, EBAG9P1, SAP18P2, SLC19A4P, VN2R3P, AC093106.6, HSPE1P27, DNAJC19P8, RP11-179A10.2, MGAT4EP, CTD-2318O12.1, RP11-417N10.5, AC005086.2, RAD1P1, KRT8P3, HNRNPA3P1, RP5-849H19.2, RP11-393I2.2, RPL29P12, OR4N1P,
RP11-87O11.1, TRBV5-6, SERPINB13, GSTT4, RP11-341D18.5, CBX5P1, RP11-123N4.4, RP11-534L20.4, SETP1, OR2V1, KRTAP5-4, SLAMF9, ACRBP, RP11-255B23.1, RP11-397J20.1, CLNS1AP1, RPS27P23, RALGPS2, RP5-994D16.11, HNRNPDLP2, RP11-30L15.4, XKR3, RGS6, YPEL2, RP11-34P13.16,
RP11-173G21.1, RP11-430C1.2, OGFOD1P1, ZAR1L, UCN2, RP11-12A20.4, IGKV3-7, OR5P4P, RP11-6B6.3, RP13-177J6.4, LETM1P2, CTD-2535L24.2, DRC7, SLC39A12, USP17L19, ATOH7, KLHDC1, EFCAB10, SLC4A9, TBX5, UNC93B6, ADAM29, SUPT3H, CTRL, KRT17P3,
RP5-961K14.2, ST8SIA5, INSL6, ZNF536, RP11-313I2.5, RNF212B, RP1-140K8.2, RAB6C, RPS3AP12, PMCHL1, RP11-305B6.1, PRICKLE2, RP11-193H5.8, ZSCAN5DP, CTD-2122P11.1, TATDN2P1, AC000095.9, RBMXP4, FRA10AC1, AC015688.3, TPM3P7, COLEC10, SLAMF7, STOML1, PNRC2P1,
RP11-20I20.1, RPL7P10, CTD-2049O17.1, KIN, NOP56P3, JRKL, PDCL3P5, NPB, RP11-9L18.2, RP11-491H9.3, RP11-567O18.1, YJEFN3, GPR141, L1TD1, KPNA7, TREX2, AC087163.2, AC009065.1, EFCC1, SDAD1P1, GIMAP7, FAM91A3P, HSPA8P7, ARHGEF19, PDE8A,
RIN1, SLC25A5P7, PCDHB9, RPL14P3, TRMO, SEPTIN10P1, ZSCAN16, RPS9P1, CTD-2090I13.3, INPP5B, RP11-674I16.2, PLCL1, MSC, ILF2P1, ZNF239, RNASEH2A, ZDHHC22, GUSBP1, CRIPTO, THAP9, RP11-339B9.1, DRC4, NMNAT1, PMS2P5, C1orf35,
TMEM163, TTC7B, INO80C, DCDC2C, DNAJB12, ARSF, RP11-362F19.2, AC093724.2, SBF1P1, AGAP7P, PTGES3P3, DUOXA1, LURAP1, FAM43B, MORN4, GTSF1, MGST3, RP4-777O23.3, ZNF843, MARK2, RBM41, TRGC1, TATDN2P3, VDAC1P8, SLAMF6,
TMEM120A, SSUH2, SMN2, SVOP, SLC24A4, MTATP8P2, GIMAP5, SNTG2, RP11-23E10.4, UBE2MP1, RASL11A, TAS2R20, MYOCD, LINC02898, FAM216B, IRGQ, SIRAL2, SLC22A9, C1orf74, EXOC5P1, GSG1L, RP11-566K19.9, CA6, C1orf216, PCDHGB4,
AICDA, MTND4P30, TAS2R15P, KIF5A, RLIG1, HNRNPA1P70, TLR8, RPL6P27, RP13-512J5.1, HNRNPA3P12, SPTB, OR8B9P, NCAPH, CMKLR1, TAS2R31, WDR87, NPM1P22, STARD5, RP11-561O4.1, GABRA6, ZNF257, METTL25, FCRL2, RPSAP9, EXD1,
IER2, IGHVII-53-1, RP11-701P16.3, RPSAP54, N4BP2L2, MTCYBP24, STAG3L5P, LLPAC-136A2.1, ASXL3, NOXRED1, ZSCAN2, RP11-22C8.1, RBM22P7, AC024082.3, RPS7P11, PLA2G12AP2, ELOCP3, RPL19P1, UBE2V1P9, RP11-747H12.3, RP11-443I9.1, RP11-97F8.1, RP11-266I3.8, ATP5MGP2, RPL34P27,
GHC-1077H7.2, HNRNPA3P6, DRAXINP1, MTATP6P17, RP11-1100L3.4, CRYBA4, MYO5BP2, MTND1P3, RBM22P6, RP11-617J18.1, AC003045.1, RP11-521C20.1, OSBPL9P4, SLC2A7, OR2S2, PDP2, SLN, SRSF10P1, RPL7P25, RP11-115P21.1, TRIM52, MYF5, RP1-315G1.1, CTD-2501B8.5, RP11-478C6.1
